PD218288
Homo sapiens, Probes & Drugs

Targets (17):
- ACHE (acetylcholinesterase (Yt blood group)): biochemical pActivity 4.03
- ATPDASE1: biochemical pActivity 4.51
- CASP3 (caspase 3): biochemical pActivity 4.64
- CYP2C19 (cytochrome P450 family 2 subfamily C member 19): biochemical pActivity 5.9
- CYP2C9 (cytochrome P450 family 2 subfamily C member 9): biochemical pActivity 5.4
- CYP2D6 (cytochrome P450 family 2 subfamily D member 6 (gene/pseudogene)): biochemical pActivity 5.5
- FFP: biochemical pActivity 4.15
- FTL (ferritin light chain): biochemical pActivity 4.45
- MAOA (monoamine oxidase A): cellular pActivity 4.27
- MAOB (monoamine oxidase B): cellular pActivity 5.89
- MAPT (microtubule associated protein tau): biochemical pActivity 5.2
- PHKA2 (phosphorylase kinase regulatory subunit alpha 2): biochemical pActivity 4.6
- RORC (RAR related orphan receptor C): biochemical pActivity 4.4
- SENP6 (SUMO specific peptidase 6): biochemical pActivity 5.22
- SENP7 (SUMO specific peptidase 7): biochemical pActivity 5.41
- SENP8 (SUMO peptidase family member, NEDD8 specific): biochemical pActivity 4.97
- STXA: biochemical pActivity 5.0
